homeostasis of number of retina cells
Gallus gallus, Gene Ontology annotations

Any biological process involved in the maintenance of the steady-state number of cells within a population of cells in the retina.

Identifier: GO:0048877
Parent terms: is a retina homeostasis; is a homeostasis of number of cells within a tissue
Aspect: biological process
Evidence codes: IMP mutant phenotype

Genes annotated directly (1):
- SHH (sonic hedgehog): involved in, IMP PMID:11336495
